Organism: Rattus norvegicus
Source: Rat Genome Database Pathway Ontology annotations
Evidence codes: ISO sequence orthology

Genes annotated directly: ISO from SMPDB (20):
- Col1a1 (collagen type I alpha 1 chain)
- F10 (coagulation factor X)
- F11 (coagulation factor XI)
- F12 (coagulation factor XII)
- F13a1 (coagulation factor XIII A1 chain)
- F13b (coagulation factor XIII B chain)
- F2 (coagulation factor II, thrombin)
- F3 (coagulation factor III, tissue factor)
- F5 (coagulation factor V)
- F7 (coagulation factor VII)
- F8 (coagulation factor VIII)
- F9 (coagulation factor IX)
- Fga (fibrinogen alpha chain)
- Fgb (fibrinogen beta chain)
- Fgg (fibrinogen gamma chain)
- Ggcx (gamma-glutamyl carboxylase)
- Klkb1 (kallikrein B1)
- Plat (plasminogen activator, tissue type)
- Plg (plasminogen)
- Vkorc1 (vitamin K epoxide reductase complex, subunit 1)

Pathway: aminocaproic acid pharmacodynamics pathway
The pathway of aminocaproic acid-target interaction and of the biochemical or physiological responses to drug. Genetic variations can cause differences in the response of the organism to the drug.
Identifier: PW:0001655
Parent terms: is a aminocaproic acid drug pathway
